Saimiri boliviensis: curated Gene Ontology annotations
Source: UniProt-GOA
Evidence codes: ISS sequence or structural similarity

perinuclear region of cytoplasm (cellular component, GO:0048471)
- Q5ISA0 (Serotonin N-acetyltransferase): located in, ISS

N-terminal protein amino acid acetylation (biological process, GO:0006474)
- Q5ISA0: involved in, ISS

cellular response to cAMP (biological process, GO:0071320)
- Q5ISA0: involved in, ISS

circadian rhythm (biological process, GO:0007623)
- Q5ISA0: involved in, ISS

melatonin biosynthetic process (biological process, GO:0030187)
- Q5ISA0: involved in, ISS

aralkylamine N-acetyltransferase activity (molecular function, GO:0004059)
- Q5ISA0: enables, ISS
